Transcription factor: FOXI2 (forkhead box I2)
Species: Homo sapiens
Database: ChEA3 tissue library, innate immunity
Content: genes co-expressed with the factor in samples of this tissue

Co-expressed genes (300):
AC144838.3 OR4K5 RP11-683L23.6 NXPE1 CTD-3073N11.5 ARL2BPP7 RP11-170L3.6 S100A7A RP3-431P23.2 CT47A6 RP11-362B23.1 PPP1R26P2 MRM3P1 SEPTIN14P24 AC006960.5 OR7E25P RP11-255M6.1 RPS2P25 RP11-588D3.1 RP11-449I17.9 OR4A10P ERVW-2 HMGN1P6 OR13C2 NDUFB4P7
IGKV3-34 SSX6P RPL29P32 GRAMD4P4 RP11-396C23.3 OR1M4P H2BC1 RP11-19P22.2 DRC11L RP1-8B22.2 RP11-1379J22.7 RP11-528M18.3 KRT18P49 NDUFA3P6 NANOGNBP3 OR8B7P PRAMEF9 RP13-347D8.1 KB-1592A4.16 SERF1AP1 RP5-1173P7.1 PIGPP4 VN1R96P UMOD VN2R3P
KLF8P1 RP11-529J17.3 IGHVII-51-2 RP11-567O18.1 MTND1P29 KRTAP25-1 KPRP RPS6P12 OR7E87P OR51A8P RP11-535I24.2 RP4-620E11.5 DOCK11P1 SERPINA13P NTSR2 PIGPP2 RP11-137P24.5 ZNRF2P3 CTD-3020H12.3 RP11-747H7.1 OR7C1 RP11-932O9.3 FXYD4 MTND4P2 MFRP
RP1-288M22.1 FAM90A11 CTB-10G5.1 CT47B1 RP11-1060J15.5 SLC22A8 RP11-72M10.8 MED28P6 TRIM51HP AC018892.3 OR51L1 OR51F1 RP11-39H3.1 OR6P1 MAGEA1 OR7E116P AC074141.3 CTC-559E9.12 CTB-158E9.2 RP11-313I2.10 RP11-313I2.8 RP11-129O7.2 GOLGA2P9 AC073621.2 AF238378.7
OR6X1 MUC2 ABCB10P4 CTC-344H19.6 MTND2P11 AC109815.2 FRG2IP NCAPGP2 MUCL3 HTR3E OR52S1P HMGN1P32 MRPS35P3 NAP1L6P RP5-1116H23.1 SRD5A3P1 ABCB10P1 SPATA31A3 RP11-232D9.2 H2BW2 MTND3P9 OR4K1 PPP1R2C OR4D7P MTND2P13
ENPP7P13 OR4C5 RP1-90J20.10 RP11-646E18.3 CYP2G1P TBX5 RP11-986E7.2 OR7E35P OR4F28P RP11-241I20.5 OR52E8 RP11-548K12.2 CMB9-22P13.1 KLK3 PCMTD1P3 RP11-122C5.2 DPRXP7 ARHGAP23P1 RP1-43O17.2 CTD-2593A12.3 RP11-19J5.1 SPATA31A1 METTL21A KCNH5 NF1P9
POTEM RP11-180P8.4 HINT2P1 RP11-9G10.1 CH507-254M2.6 ADIG NSRP1P1 SEPTIN14P4 RP11-548K12.1 RPL21P123 MTCO3P8 AC005588.2 EPPIN-WFDC6 AC124944.4 RP11-432M8.6 AC114755.2 CDC27P3 SLC35G5 RP11-578F21.4 ADGRF2P LRCH3 SSX9P RPL12P45 DNAJA1P1 LLPHP1
RP3-491M17.1 IGKV3D-34 RP11-359P14.3 AC005176.3 DEFB108C KRTAP5-7 TMEM144 UBTFL11 SNURFL KCNJ6 RP13-140E4.1 MRPS5P3 OTOL1 RP3-525L6.2 RP1-321E8.5 OR10J8P ZNF667 AC139712.1 RP11-305A4.5 RP11-484L7.1 RAET1E RP11-95P2.4 MTND5P1 BPHL TRAPPC2P2
KRTAP9-8 POU2AF1 CPT1C BTBD9 RP1-90J4.2 MTND6P5 RPL23AP94 AF038458.4 B3GALT5 AGTR2 SMAD2 ABCD1P2 RPL23AP62 SMARCE1P7 AC008914.1 TNR CH507-152C13.3 RP11-366M4.18 CNOT4P1 ATP5MC1P6 SPAG11A TMTC3 RP11-451G4.2 DLX5 SCRG1
CATSPERD KLK2 CFAP92 CIBAR1P2 RP11-310H4.6 RP11-344N17.12 C6orf15 MTND6P3 RPS15AP34 DDX51 CNKSR3 ATXN3 ZNF442 AC003973.1 RPS6KA5 SCML2P1 KRT13 RP11-290O12.1 RP11-321E2.7 RIC8B OR8D2 DNAJC19P1 AC079753.4 CACNA1A RP11-654C22.1
RP11-375N15.1 AC087651.2 RP11-88L20.1 OTC FAM107A GAD2 DDX11L1 LCN15 SAG LLNLF-136C3.1 RP11-408E5.4 CTD-2206N4.5 ZSWIM5P3 OR7E46P MTCO3P4 PAX7 RP11-267M23.7 AP000351.1 OR14K1 PGM5P2 HLA-V RP11-59E19.3 RP11-643N23.1 NEK5 RP11-700E23.3
GBX1 AC018696.1 ZNF829 ACTN4P2 AC073065.3 MIPEPP2 MYO15A AC093166.3 DEFB132 TINAG RFC5P1 TPRKBP1 RP11-1223D19.1 HSPA8P13 PPIAL4G FLRT2 ZNF585B CA5A PLA2R1 SYT14 CTC-535M15.1 AC007115.3 RP3-364H10.1 NPVF AC026150.6
